Set: kcna10
Organism: Homo sapiens
Source: Harmonizome dataset GeneRIF Biological Term Annotations
Set type: biological term
Association: gene-biological term associations from literature-supported statements describing functions of genes
Measurement: association by literature curation
potassium channel, voltage gated shaker related subfamily A, member 10. Potassium channels represent the most complex class of voltage-gated ion channels from both functional and structural standpoints. Their diverse functions include regulating neurotransmitter release, heart rate, insulin secretion, neuronal excitability, epithelial electrolyte transport, smooth muscle contraction, and cell volume. Four sequence-related potassium channel genes - shaker, shaw, shab, and shal - have been identified in Drosophila, and each has been shown to have human homolog(s). This gene encodes a member of the potassium channel, voltage-gated, shaker-related subfamily. This member contains six membrane-spanning domains with a shaker-type repeat in the fourth segment. It is specifically regulated by cGMP and postulated to mediate the effects of substances that increase intracellular cGMP. This gene is intronless, and the gene is clustered with genes KCNA2 and KCNA3 on chromosome 1. [provided by RefSeq, Jul 2008] (NCBI Entrez Gene Database, 3744)

Genes (2):
- BMP2 (bone morphogenetic protein 2)
- KCNA10 (potassium voltage-gated channel subfamily A member 10)
